# Neural cells, Intestine

Organism: Homo sapiens
Source: singleCellBase
Tissue: Intestine

Markers, PMID 33406409 (8):
HAND2, DLL3, CHRNA3, TUBB2B, DLL1, GAP43, ELAVL4, PHOX2B

Markers, PMID 33406409 (10):
CHRNA3, ELAVL4, GAP43, HAND2, NEUROD6, NPY2R, PHOX2B, SCGN, SSTR2, TUBB2B

Markers, PMID 33406409 (9):
CHRNA3 DGKG ELAVL4 GAP43 HAND2 KCTD16 PHOX2B SST TUBB2B

Markers, PMID 33406409 (9):
ELAVL4 CHRNA3 GAP43 HAND2 RAMP1 TUBB2B PHOX2B GFRA2 CASZ1

Markers, PMID 33406409 (11):
TUBB2B PHOX2B ADCYAP1 ELAVL4 SCGN GAP43 NOS1 CHRNA3 CRABP1 HAND2 VIP

Markers, PMID 33406409 (10):
- HTR2B (5-hydroxytryptamine receptor 2B)
- ELAVL4 (ELAV like RNA binding protein 4)
- TUBB2B (tubulin beta 2B class IIb)
- GAP43 (growth associated protein 43)
- ETV1 (ETS variant transcription factor 1)
- HAND2 (heart and neural crest derivatives expressed 2)
- VIP (vasoactive intestinal peptide)
- PHOX2B (paired like homeobox 2B)
- NOS1 (nitric oxide synthase 1)
- CHRNA3 (cholinergic receptor nicotinic alpha 3 subunit)

Markers, PMID 33406409 (10):
- ACHE (acetylcholinesterase (Yt blood group))
- CHRNA3 (cholinergic receptor nicotinic alpha 3 subunit)
- ELAVL4 (ELAV like RNA binding protein 4)
- GAP43 (growth associated protein 43)
- HAND2 (heart and neural crest derivatives expressed 2)
- ONECUT2 (one cut homeobox 2)
- PENK (proenkephalin)
- PHOX2B (paired like homeobox 2B)
- TAC1 (tachykinin precursor 1)
- TUBB2B (tubulin beta 2B class IIb)

Markers, PMID 33278341 (4):
ELAVL4 S100B STMN2 PLP1

Subtypes: ENS progenitors; Neuroendocrine 1; Neuroendocrine 2; Excitory motor neuron; Inhibitory motor neuron precursor; Inhibitory motor neuron; Interneuron; Neurons
Papers: Spatiotemporal analysis of Human intestinal development at single-cell resolution | Mapping Development of the Human Intestinal Niche at Single-Cell Resolution
